Organism: Homo sapiens
Source: Harmonizome dataset GWASdb SNP-Disease Associations
Set type: disease
Association: gene-disease associations by manual GWAS curation
Measurement: genetic association by data aggregation from genome-wide association and other genetic association studies

Genes (520):
ARMS2 CFH SKIC2 CFHR4 SYNPO HTRA1 SCN2B TNFRSF11A DAB1 SLIT3 TMEM132D WRN CYP27C1 AIG1 ARHGAP42 TENM4 CTIF GRK5 SGCZ NTMT1 CYP7B1 KLHL22 CEMIP LINC02389 CTNND2
C3 LOC728755 HDAC9 KAZN MGAT5 NUDT8 MSRB3 NRXN3 USH2A MARCHF1 CAMK2D GRAMD1B PTGES RYR2 ASTN2 IFNGR1 DTHD1 SLC38A7 PAX9 MTUS1 PPP2R2C PPM1H TBX10 KCNK17 SEZ6L
WDPCP DNER C8B NDST4 LINC00578 ZDHHC19 DGKB FXYD1 TBCA SLC25A37 LOC400682 CPAMD8 PRAMEF12 NCOA1 ITGA9 SYT17 RTF2 ANP32CP DHRS3 SH3BP5 LOC643770 ZBP1 WWC1 ITGA8 TIMP3
PRICKLE2 LARGE1 CEMIP2 LIMCH1 PLXNA4 NAV2 LOC100128714 RFC2 DPP8 CDKAL1 PTPRM COL26A1 RNF212 PDE10A GBE1 TDO2 FOCAD FXYD3 DSCAML1 CFB MYO19 TMEM201 CSMD1 RIMS1 TCP11
CAPN2 CFAP47 TLL1 MCTP2 MAK STK40 WWOX ABCA13 AKAP12 GRIA4 KALRN MKKS SMARCA2 CNOT1 ZBTB20 CDKN2B LOXL1 KCNT2 CFHR1 ALG6 RNF181 MLX HLTF SCN7A PLA2G4C
RASIP1 QSER1 USP53 PLEKHA1 C2 APOC1 PTGER3 CDKN2B-AS1 ZBTB41 CFHR5 RERE CETP MIR9-2HG ATOH7 SYN3 KIAA0825 HS6ST3 F13B ASPM COL5A1 ATXN2 COL11A1 COL8A1 NEDD9 RBFOX1
CFHR3 PLEKHA7 NOTCH4 SLC16A8 TGFBR1 CFHR2 CRB1 MCUB RAD51B SRSF2 NELFE SNTG1 BTBD16 LOC100506532 TNXB CAV2 SLC6A5 ARHGAP22 COL8A2 SRBD1 ADAMTS9-AS2 ADPRS WHR1 GAS7 DCLK1
CHEK2 PTPRT CACNA2D1 TMCO1 REST B3GLCT COL10A1 EGFL8 ADAMTSL1 NPAS3 BCAS3 RNF5 CDH13 AGPAT1 ADAMTS16 PLA2G12A TOMM40 CERS2 LOC339529 ABCA1 FNDC3B SDR9C7 DCLK3 TXNRD2 RFTN1
MYPN FAT3 AKAP6 PLXDC2 UCHL3 ARID3A LRP1B MYSM1 IDO2 TBC1D4 FAM53B LMO7 GPR152 MAP2 TRAPPC3 CADPS PKHD1 ADD3 ABRAXAS2 FLT1 RREB1 NECTIN2 TNFRSF10A LOC284395 PRKCH
SCN4A EHMT2 LINC00290 LY6G6F ZNF827 ITPKB SLC30A8 SS18 PDE7B PTGES3 SCFD2 CDKN2A LOC643339 TNKS VEPH1 LRRC4C CSF1R SIX6 PTPRD CNKSR2 PPARGC1A BMPR1A INSR SGF29 NUPR1
CDH2 FBXO15 PDE4D ANKRD45 TYR LOC100506023 OSCP1 DENND2A TSHR COMMD6 RGS6 BTBD2 PLB1 SNHG32 CPB1 YY1AP1 DAZAP1 ADCYAP1R1 TVP23B EPB41L4A CAP2 CAPN7 LDB2 FOXP1 OBSCN
SET MSN UBR7 RASGRF2 METTL16 RIMS3 SDK1 FRAT2 ELP2 NFIB ZNRF1 FILIP1L ESRRG PEX14 CREB5 OSBPL6 PCSK2 LOC100147773 CLIC5 MALRD1 SKA1 DOK5 ANKRD44 SULT1A2 PIAS2
MLLT3 MYH9 GLI3 SATB1 PRKAG3 AKAP11 AFAP1 SPAG16 CTNNA2 SNORD48 KRT74 CACNA1C TOMM34 GJA8 SLC27A2 FSTL5 MYO16 ARL15 MTA1 SCGB2A2 INHBC SLC9C2 APBB1IP USP5 GNB3
SLC24A5 KLHL20 MAP3K19 CHCT1 VAV2 DARS2 AIP NAPEPLD ROBO1 SAPCD1 LINC00477 NAA30 ADAMTS17 CNTNAP4 LHFPL6 MFSD11 TPI1 RCAN2 NDST3 ADCY2 WDR82 UNC13C ABCA4 MSH5 TAF15
FAM169BP TRMT13 LIPC ANTXR1 DSTYK LRRC23 DPP10 HDAC4 DCC CRMP1 TSNARE1 FRMD4B SVIL SLC35A3 PDE4B NEDD4L TNS1 RPSAP52 ANKRD16 PLCB1 PACRG PPFIBP2 NPSR1 DAOA-AS1 RNF125
CLUL1 AIF1 PARD3B IGFBP7 GRID2 KLF12 CEP135 DNAI3 YOD1 GRM7 LY6G5C AGL RRP1 RETREG1 PIK3R5 PSORS1C2 FSIP1 NKAIN3 MTAP KIF21B CNTN1 SLC9A9 TNFRSF10A-DT PADI1 MAP2K1
PBX1 ZDHHC2 CAMK4 MAML2 SERPINF2 POLR2B TNFRSF13B FMN1 SOD2 VWA8 RPTOR NALF1 EGFR FAM177B BABAM2 INPP4B GART NWD2 TMTC2 EPHB1 RMDN2 ZNF622 NOD1 OR1Q1 SGSM2
PCDH9 ABL1 ASIC2 SLC14A2 LOC729911 LTBP1 BBS9 PRKN PHLPP1 NCAM2 CAMK1D PXDNL GDNF AOAH KLHL29 FAM204A NID1 ATP6V0A4 PAK5 PFKFB2 DXO DIS3L JAKMIP1 COL19A1 TEX9
AKAP13 TCF7 OPCML GFOD1 MCC TNIP2 KIAA1549L ACP3 ERC2 LAMP5 PADI4 ITPR1 LOC349160 PROM1 ZW10 PTPRN2 MBTPS1 RYBP CNTNAP2 ZSWIM3 TSPEAR GRAMD2B ETV6 USP28 ADAM12
TANC1 NXN ALMS1 VIT LRRK1 SULF1 KCNIP1 SPOCK1 TNR EBF4 FAM193A DNTTIP1 GFAP DCDC2 ANKRD12 ETV1 PRELID2 TACC2 ITGAE PAPPA2 LOC100288798 NCKAP5 EDIL3 ADGRL3 ATP8B5P
ATXN1 ENOX1 IL12RB2 CNTN5 ARL6IP5 ZNF516 RIN3 OTOGL SV2C AP1S3 VPS4B NTRK2 AAK1 NRG3 FAM171A1 CCDC102B KDM4B AGPAT2 KCNJ6 FER1L6-AS1

Gene list: retinal disease
An eye disease that is located_in the retina. (Human Disease Ontology, DOID_5679)
Link: http://jjwanglab.org/gwasdb/gwasdb2/gwasdb2/go_trait/DOID:5679
